# GOBP_POSITIVE_REGULATION_OF_DNA_DIRECTED_DNA_POLYMERASE_ACTIVITY

Organism: Homo sapiens
Source: MSigDB 2026.2.Hs, GO biological process

positive regulation of DNA-directed DNA polymerase activity

Members (8):
- CHTF18 (chromosome transmission fidelity factor 18)
- CHTF8 (chromosome transmission fidelity factor 8)
- DSCC1 (DNA replication and sister chromatid cohesion 1)
- POLG2 (DNA polymerase gamma 2, accessory subunit)
- RFC2 (replication factor C subunit 2)
- RFC3 (replication factor C subunit 3)
- RFC4 (replication factor C subunit 4)
- RFC5 (replication factor C subunit 5)

Exact source: GO:1900264
